undecaprenyl-diphosphatase activity
Escherichia coli K-12, Gene Ontology annotations

Catalysis of the reaction: di-trans,octa-cis-undecaprenyl diphosphate + H2O = di-trans,octa-cis-undecaprenyl phosphate + H+ + phosphate.

Identifier: GO:0050380
Parent terms: is a polyprenyl diphosphate phosphatase activity
Aspect: molecular function
Evidence codes: IBA biological aspect of ancestor; IDA direct assay; IEA electronic annotation; IMP mutant phenotype

Genes annotated directly (4):
- lpxT (lipid A-core phosphotransferase): enables, IEA
- bacA (undecaprenyl pyrophosphate phosphatase): enables, IDA PMID:15138271; IDA PMID:26560897; IEA; IBA
- ybjG (undecaprenyl pyrophosphate phosphatase): enables, IDA PMID:15778224; IEA
- pgpB (phosphatidylglycerophosphatase B): enables, IMP PMID:15778224; IDA PMID:18411271; IEA
